histone H3K9me2 methyltransferase activity
Arabidopsis thaliana, Gene Ontology annotations

Catalysis of the reaction: N6,N6-dimethyl-L-lysyl9-[histone H3] + S-adenosyl-L-methionine = H+ + N6,N6,N6-trimethyl-L-lysyl9-[histone H3] + S-adenosyl-L-homocysteine. This reaction is the addition of a single methyl group to the dimethylated lysine residue at position 9 of histone H3, producing histone H3K9me3.

Identifier: GO:0140947
Synonyms: histone dimethyl-lysine(H3K9) N-methyltransferase activity (H3-K9 specific); histone H3K9me2 methylase activity
Parent terms: is a histone H3K9 methyltransferase activity
Aspect: molecular function
Evidence codes: EXP inferred from experiment; IEA electronic annotation

Genes annotated directly (1):
- SUVR4 (SET-domain containing protein lysine methyltransferase family protein): enables, EXP PMID:21423664; IEA
